Gene set: TG(18:2(9Z,12Z)/20:4(5Z,8Z,11Z,14Z)/18:3(6Z,9Z,12Z))
Species: Homo sapiens
Database: Harmonizome dataset HMDB Metabolites of Enzymes
Link: http://www.hmdb.ca/metabolites/HMDB52682
Set type: metabolite
Association: protein-metabolite associations by manual literature curation
Measurement: association by literature curation

Genes (34):
APOA1, APOA4, APOA5, APOB, APOC3, APOE, CD36, CEL, CES1, CETP, CPT1A, CPT1B, CPT2, DGAT1, DGAT2, LIPA, LIPC, LIPE, LIPF, LIPG, LPL, MGLL, MOGAT1, MOGAT2, MOGAT3,
MTTP, P4HB, PLB1, PNLIP, PNLIPRP1, PNLIPRP2, PNPLA3, PNPLA4, SLC27A1
